negative regulation of glycolytic process
Sus scrofa, Gene Ontology annotations

Any process that stops, prevents, or reduces the frequency, rate or extent of glycolysis.

Identifier: GO:0045820
Synonyms: down regulation of glycolysis; down-regulation of glycolysis; downregulation of glycolysis
Parent terms: is a regulation of glycolytic process; is a negative regulation of purine nucleotide catabolic process; is a negative regulation of carbohydrate metabolic process; is a negative regulation of ATP metabolic process
Regulates: negatively regulates glycolytic process
Child terms with annotated genes: negative regulation of glycolytic process through fructose-6-phosphate (2)
Aspect: biological process
Evidence codes: IBA biological aspect of ancestor; IEA electronic annotation; ISS sequence or structural similarity

Genes annotated directly (2):
- TIGAR (TP53 induced glycolysis regulatory phosphatase): involved in, IBA
- FBP1 (fructose-bisphosphatase 1): involved in, ISS; IEA

Genes annotated directly: involved in, IEA (10):
- NUPR1 (nuclear protein 1, transcriptional regulator)
- NCOR1 (nuclear receptor corepressor 1)
- FLCN (folliculin)
- ACTN3 (actinin alpha 3)
- CBFA2T3 (CBFA2/RUNX1 partner transcriptional co-repressor 3)
- PFKFB1 (6-phosphofructo-2-kinase/fructose-2,6-biphosphatase 1)
- HDAC4 (histone deacetylase 4)
- TRIM63 (tripartite motif containing 63)
- PPARA (peroxisome proliferator activated receptor alpha)
- SIRT6 (sirtuin 6)

Further genes annotated to more specific terms (1):
PPP2CA
